Organism: Homo sapiens
Source: Harmonizome dataset PFOCR Pathway Figure Associations 2024
Set type: pathway
Association: protein-pathway associations extracted from figures in published literature
Measurement: association by literature curation

Genes (66):
- ABCB11 (ATP binding cassette subfamily B member 11)
- ABI1 (abl interactor 1)
- AP2A2 (adaptor related protein complex 2 subunit alpha 2)
- ATF7IP (activating transcription factor 7 interacting protein)
- BIRC7 (baculoviral IAP repeat containing 7)
- BSG (basigin (Ok blood group))
- CASP7 (caspase 7)
- CAV1 (caveolin 1)
- CBX1 (chromobox 1)
- CCNA1 (cyclin A1)
- CCNB1 (cyclin B1)
- CDK5RAP2 (CDK5 regulatory subunit associated protein 2)
- CHD3 (chromodomain helicase DNA binding protein 3)
- CPXM2 (carboxypeptidase X, M14 family member 2)
- CTDSP1 (CTD small phosphatase 1)
- DDT (D-dopachrome tautomerase)
- DNMT3A (DNA methyltransferase 3 alpha)
- EPHA4 (EPH receptor A4)
- EPHB2 (EPH receptor B2)
- EPS15 (epidermal growth factor receptor pathway substrate 15)
- FBP2 (fructose-bisphosphatase 2)
- FGF8 (fibroblast growth factor 8)
- FGFR2 (fibroblast growth factor receptor 2)
- HAX1 (HCLS1 associated protein X-1)
- IDH3B (isocitrate dehydrogenase (NAD(+)) 3 non-catalytic subunit beta)
- IMMT (inner membrane mitochondrial protein)
- INCA1 (inhibitor of CDK, cyclin A1 interacting protein 1)
- JAK2 (Janus kinase 2)
- KIAA0513 (KIAA0513)
- KIFC3 (kinesin family member C3)
- KIT (KIT proto-oncogene, receptor tyrosine kinase)
- MNAT1 (MNAT1 component of CDK activating kinase)
- MRPL44 (mitochondrial ribosomal protein L44)
- NEFL (neurofilament light chain)
- PELP1 (proline, glutamate and leucine rich protein 1)
- PKD2 (polycystin 2, transient receptor potential cation channel)
- PLCG2 (phospholipase C gamma 2)
- PLEKHB2 (pleckstrin homology domain containing B2)
- PRMT1 (protein arginine methyltransferase 1)
- PTK2B (protein tyrosine kinase 2 beta)
- PTMA (prothymosin alpha)
- PTPRA (protein tyrosine phosphatase receptor type A)
- PTPRS (protein tyrosine phosphatase receptor type S)
- RB1 (RB transcriptional corepressor 1)
- RBL2 (RB transcriptional corepressor like 2)
- RHOH (ras homolog family member H)
- RIPK1 (receptor interacting serine/threonine kinase 1)
- RUNX2 (RUNX family transcription factor 2)
- SDC2 (syndecan 2)
- SERPINB9 (serpin family B member 9)
- SMAD9 (SMAD family member 9)
- SNAPC1 (small nuclear RNA activating complex polypeptide 1)
- SNW1 (SNW domain containing 1)
- SPRED1 (sprouty related EVH1 domain containing 1)
- STK24 (serine/threonine kinase 24)
- SV2A (synaptic vesicle glycoprotein 2A)
- TEK (TEK receptor tyrosine kinase)
- TGFBR3 (transforming growth factor beta receptor 3)
- TP73 (tumor protein p73)
- TRAF5 (TNF receptor associated factor 5)
- UBE4B (ubiquitination factor E4B)
- UNC45A (unc-45 myosin chaperone A)
- WASL (WASP like actin nucleation promoting factor)
- WWOX (WW domain containing oxidoreductase)
- ZBTB16 (zinc finger and BTB domain containing 16)
- ZNF592 (zinc finger protein 592)

Gene set: PMC3197649__F6
Patient-Specific Data Fusion Defines Prognostic Cancer Subtypes (Pathway Figure Optical Character Recognition, )
Study: PMC3197649
Link: https://pfocr.wikipathways.org/figures/PMC3197649__F6.html
